Gene-disease associations from all sources, text mining included, DisGeNET
Organism: Homo sapiens

IMMUNODEFICIENCY 36: PIK3R1
IMMUNODEFICIENCY 37: BCL10
IMMUNODEFICIENCY 38 WITH BASAL GANGLIA CALCIFICATION: ISG15
IMMUNODEFICIENCY 39: IRF7
IMMUNODEFICIENCY 40: DOCK2
IMMUNODEFICIENCY 42: RORC
IMMUNODEFICIENCY 44: STAT2, IFNAR2
IMMUNODEFICIENCY 45: IFNAR2, STAT2
IMMUNODEFICIENCY 46: TFRC
IMMUNODEFICIENCY 47: ATP6AP1
IMMUNODEFICIENCY 49: BCL11B
IMMUNODEFICIENCY 50: MSN
IMMUNODEFICIENCY 51: IL17RA
IMMUNODEFICIENCY 52: LAT
IMMUNODEFICIENCY 53: RELB
IMMUNODEFICIENCY 55: GINS1
IMMUNODEFICIENCY 56: IL21R
IMMUNODEFICIENCY 57: RIPK1
IMMUNODEFICIENCY 58: CARMIL2
IMMUNODEFICIENCY 8: CORO1A
IMMUNODEFICIENCY, COMMON VARIABLE, 1: ICOS, NFKB2
IMMUNODEFICIENCY, COMMON VARIABLE, 10: NFKB2, POMC
IMMUNODEFICIENCY, COMMON VARIABLE, 11: IL21
IMMUNODEFICIENCY, COMMON VARIABLE, 12: NFKB1
IMMUNODEFICIENCY, COMMON VARIABLE, 13: IKZF1
IMMUNODEFICIENCY, COMMON VARIABLE, 14: IRF2BP2
IMMUNODEFICIENCY, COMMON VARIABLE, 2: TNFRSF13B
IMMUNODEFICIENCY, COMMON VARIABLE, 4: TNFRSF13C
IMMUNODEFICIENCY, COMMON VARIABLE, 5: MS4A1
IMMUNODEFICIENCY, COMMON VARIABLE, 6: CD81
IMMUNODEFICIENCY, COMMON VARIABLE, 7: CR2
IMMUNODEFICIENCY, COMMON VARIABLE, 8, WITH AUTOIMMUNITY: LRBA
IMMUNODEFICIENCY, DEVELOPMENTAL DELAY, AND HYPOHOMOCYSTEINEMIA: NFE2L2
IMMUNODEFICIENCY-CENTROMERIC INSTABILITY-FACIAL ANOMALIES SYNDROME 1: DNMT3B, PTPRC, ZBTB24
IMMUNODEFICIENCY-CENTROMERIC INSTABILITY-FACIAL ANOMALIES SYNDROME 2: ZBTB24, DNMT3B
IMMUNODEFICIENCY-CENTROMERIC INSTABILITY-FACIAL ANOMALIES SYNDROME 3: CDCA7
IMMUNODEFICIENCY-CENTROMERIC INSTABILITY-FACIAL ANOMALIES SYNDROME 4: HELLS
IMMUNOSKELETAL DYSPLASIA WITH NEURODEVELOPMENTAL ABNORMALITIES: EXTL3
IMPDH2 ENZYME ACTIVITY, VARIATION IN: IMPDH2
INCLUSION BODY MYOPATHY 3, AUTOSOMAL DOMINANT: MYH2, MYHAS
